Relations of Homo sapiens ARPC3 in curated interaction databases, through Pathway Commons

ARPC3 interacts with AAR2 (BioGRID) [PMID 28515276]; ACE2 (BioGRID) [PMID 34709727]; ACTB (IntAct/BioGRID) [PMID 26496610, 35271311]; ACTC1 (BioGRID) [PMID 30890647]; ACTG1 (BioGRID) [PMID 35271311]; ACTR2 (IntAct/DIP/BioGRID/HPRD) [PMID 11721045, 11805826, 20404198, 22939629, 24981860, 26186194 and 8 more]; ACTR3 (BIND/IntAct/DIP/BioGRID/HPRD) [PMID 11721045, 11741539, 11805826, 20404198, 22939629, 24981860 and 7 more]; ACTR3B (IntAct/BioGRID) [PMID 17353931, 24981860, 26186194, 28514442, 29568061, 33961781 and 1 more]; AGR2 (BioGRID) [PMID 30575818]; ANLN (IntAct/BioGRID) [PMID 26496610, 31586073]; ANO7 (BioGRID) [PMID 32176628]; ARAP1 (IntAct/BioGRID/HPRD) [PMID 16169070]; ARPC1A (IntAct/DIP/BioGRID) [PMID 11805826, 22939629, 24981860, 26186194, 26344197, 26655834 and 3 more]; ARPC1B (IntAct/DIP/BioGRID/HPRD) [PMID 11721045, 20404198, 22863883, 22939629, 24981860, 26186194 and 6 more]; ARPC2 (IntAct/DIP/BioGRID) [PMID 9230079, 11805826, 20404198, 22863883, 22939629, 23148219 and 8 more]; ARPC4 (IntAct/DIP/BioGRID) [PMID 11162547, 11805826, 20404198, 22863883, 22939629, 23148219 and 7 more]; ARPC5 (IntAct/DIP/BioGRID/HPRD) [PMID 11721045, 11805826, 20404198, 22863883, 22939629, 23148219 and 8 more]; ARPC5L (IntAct/DIP/BioGRID) [PMID 22863883, 22939629, 24981860, 26186194, 26344197, 26655834 and 3 more]; ASXL2 (BioGRID) [PMID 36180891]; ASXL3 (BioGRID) [PMID 36180891]; BAG6 (IntAct/BioGRID/HPRD) [PMID 16169070]; BAP1 (BioGRID) [PMID 35446349]; BCOR (BioGRID) [PMID 35271311]; BICD2 (BioGRID) [PMID 28718761]; BMI1 (IntAct) [PMID 34316702].
ARPC3 interacts with BTF3 (BioGRID) [PMID 33644029]; CA9 (BioGRID) [PMID 28692057]; CACNG3 (HPRD) [PMID 11162547, 11721045]; CALD1 (BioGRID) [PMID 35271311]; CALM1 (BioGRID) [PMID 35271311]; CALM2 (BioGRID) [PMID 35271311]; CALM3 (BioGRID) [PMID 35271311]; CALR (BioGRID) [PMID 22863883]; CALU (BioGRID) [PMID 22863883]; CAPZA1 (BioGRID) [PMID 26344197]; CAPZA2 (IntAct/BioGRID) [PMID 26344197, 26496610]; CAPZB (BioGRID) [PMID 26344197, 35271311]; CCR10 (IntAct/BioGRID) [PMID 32296183]; CDC42 (BioGRID) [PMID 31871319]; CDK9 (BioGRID) [PMID 26209609]; CDKN2B (IntAct/BioGRID/HPRD) [PMID 16169070]; CEP104 (IntAct/BioGRID) [PMID 26638075]; CEP128 (IntAct/BioGRID) [PMID 26638075]; CEP290 (IntAct/BioGRID) [PMID 26638075]; CETP (IntAct/HPRD) [PMID 16169070]; CFAP97 (IntAct/BioGRID) [PMID 26496610]; CFTR (IntAct) [PMID 29924966, 36012204]; CHMP4B (BioGRID) [PMID 31586073]; CHMP4C (BioGRID) [PMID 31586073]; CHURC1 (BioGRID) [PMID 24981860, 35271311].
ARPC3 interacts with CIT (BioGRID) [PMID 31586073]; CLEC16A (BioGRID) [PMID 35271311]; CLEC4D (BioGRID) [PMID 34709727]; CLEC4E (BioGRID) [PMID 34709727]; CLUH (IntAct/BioGRID) [PMID 26186194, 28514442, 33961781]; CTBP1 (IntAct) [PMID 31041561]; CTSB (BioGRID) [PMID 34709727]; CTSL (BioGRID) [PMID 34709727]; CTSS (BioGRID) [PMID 34709727]; CTTN (BioGRID) [PMID 11018051, 35271311]; CUL7 (BioGRID) [PMID 24711643]; CXCR2 (IntAct) [PMID 21876773]; DAPK1 (IntAct/BioGRID) [PMID 32707033]; DBN1 (IntAct/BioGRID) [PMID 26496610]; DOCK7 (IntAct/BioGRID) [PMID 26186194, 28514442, 33961781]; DOCK8 (IntAct/BioGRID) [PMID 26186194, 28514442, 33961781]; DOT1L (BioGRID) [PMID 35850772]; DPP4 (BioGRID) [PMID 34709727]; DUSP29 (IntAct/BioGRID) [PMID 32296183]; DUSP6 (BioGRID) [PMID 27432908]; DUSP8 (BioGRID) [PMID 27432908]; ECT2 (BioGRID) [PMID 31586073]; EFHD2 (BioGRID) [PMID 26344197]; EFTUD2 (BioGRID/HPRD) [PMID 16169070, 28515276]; ESR1 (IntAct/BioGRID) [PMID 31527615].
ARPC3 interacts with ESR2 (BioGRID) [PMID 29509190]; EZH2 (BioGRID) [PMID 36517590]; EZR (BioGRID) [PMID 22939629]; FAM9A (IntAct/BioGRID) [PMID 32296183]; FGFR4 (IntAct/BioGRID) [PMID 35384245]; FHIP1B (IntAct) [PMID 34882091]; FLNA (IntAct/BioGRID) [PMID 26496610]; FN1 (IntAct/BioGRID) [PMID 19738201]; FOS (IntAct/BioGRID) [PMID 35140242]; FOXO1 (BioGRID) [PMID 36964488]; FSCN1 (BioGRID) [PMID 31298480]; FURIN (BioGRID) [PMID 34709727]; GALT (IntAct/BioGRID) [PMID 26186194, 28514442, 33961781]; GOLGA2 (IntAct/BioGRID) [PMID 25416956, 32296183]; GRB2 (IntAct) [PMID 12577067]; HDAC6 (BioGRID) [PMID 35676659]; HOXA3 (IntAct/BioGRID) [PMID 25416956, 32296183]; HSD17B10 (BioGRID) [PMID 26344197]; HSPA5 (BioGRID) [PMID 36042349]; IFITM1 (BioGRID) [PMID 34709727]; IQGAP1 (IntAct/BioGRID) [PMID 26496610]; ITGA4 (BioGRID) [PMID 22623428]; JMJD6 (BioGRID) [PMID 33684176]; KAT6A (BioGRID) [PMID 36180891]; KIF14 (BioGRID) [PMID 31586073].
ARPC3 interacts with KIF20A (BioGRID) [PMID 31586073]; L1TD1 (IntAct) [PMID 25702638]; LATS1 (IntAct/BioGRID) [PMID 32296183]; LGALS4 (IntAct/BioGRID/HPRD) [PMID 16169070]; LIMA1 (IntAct/BioGRID) [PMID 26496610]; LPP (BioGRID) [PMID 22863883]; LRCH2 (IntAct/BioGRID) [PMID 26186194, 28514442, 33961781]; LTA4H (IntAct/HPRD) [PMID 16169070]; MAPK6 (IntAct/BioGRID) [PMID 21900206]; MAPT (IntAct) [PMID 35063084]; MICU1 (HPRD) [PMID 11721045]; MNDA (BioGRID) [PMID 35271311]; MYC (BioGRID) [PMID 35013218]; MYH9 (IntAct/BioGRID) [PMID 26496610]; MYO18A (IntAct/BioGRID) [PMID 26496610]; MYO19 (IntAct/BioGRID) [PMID 26496610]; MYO1C (IntAct/BioGRID) [PMID 26496610]; MYO5C (IntAct/BioGRID) [PMID 26496610]; NIN (IntAct/BioGRID) [PMID 26638075]; NRIP1 (IntAct/BioGRID) [PMID 25416956]; NRP1 (BioGRID) [PMID 34709727]; NUDCD2 (BioGRID) [PMID 32665550]; NUPR1 (BioGRID) [PMID 32780723]; OBSL1 (BioGRID) [PMID 24711643]; OTUD5 (IntAct/HPRD) [PMID 16169070].
ARPC3 interacts with PAK4 (IntAct) [PMID 29100370]; PCARE (IntAct/BioGRID) [PMID 27173435]; PDLIM7 (IntAct/BioGRID) [PMID 26496610]; PGK1 (BioGRID) [PMID 26344197]; PIH1D1 (BioGRID) [PMID 28515276]; PIM3 (IntAct/BioGRID) [PMID 32707033]; PITRM1 (IntAct/BioGRID) [PMID 27173435]; PLEKHA4 (BioGRID) [PMID 31091453]; POU2F1 (IntAct/BioGRID) [PMID 32296183]; PRKACA (BioGRID) [PMID 22863883]; PRKAR1A (BioGRID) [PMID 22863883]; PRMT1 (IntAct/BioGRID/HPRD) [PMID 16169070]; PTPRF (BioGRID) [PMID 26344197]; RBBP8NL (IntAct/BioGRID) [PMID 32296183]; RBM39 (BioGRID) [PMID 28302793]; RETREG3 (IntAct/BioGRID) [PMID 32296183]; RHOD (BioGRID) [PMID 31871319]; RIGI (BioGRID) [PMID 32513696]; RPS4X (BioGRID) [PMID 9889097]; SCARB2 (IntAct/BioGRID) [PMID 30833792]; SGTA (BioGRID) [PMID 35271311]; SH3BGRL (IntAct/BioGRID) [PMID 31980649]; SIK2 (BioGRID) [PMID 33947818]; SPHK1 (IntAct) [PMID 25216046]; STK26 (BioGRID) [PMID 35271311].
ARPC3 interacts with STXBP1 (BioGRID) [PMID 26344197]; SYBU (IntAct/BioGRID) [PMID 32296183]; SYNPO (IntAct/BioGRID) [PMID 26496610]; TARS3 (IntAct/BioGRID) [PMID 32296183]; TES (BioGRID) [PMID 28378594]; TFRC (BioGRID) [PMID 34709727]; THNSL2 (IntAct/HPRD) [PMID 16169070]; TMPRSS2 (BioGRID) [PMID 34709727]; TOP3B (BioGRID) [PMID 34709727]; TRIM28 (BioGRID) [PMID 29955894]; TRIM37 (BioGRID) [PMID 33194618]; TRIM67 (BioGRID) [PMID 36215168]; TRMT10A (BioGRID) [PMID 22863883]; UFM1 (IntAct/BioGRID) [PMID 27173435]; USP14 (BioGRID) [PMID 30425250]; VASP (IntAct/BioGRID) [PMID 27173435]; VCAM1 (IntAct/BioGRID) [PMID 19738201, 22623428]; VMP1 (IntAct/BioGRID) [PMID 30833792]; WAS (IntAct/BioGRID) [PMID 9889097, 12769847, 23148219]; WASF2 (HPRD) [PMID 11146629]; WASL (IntAct/BioGRID) [PMID 25416956, 32296183]; XPO1 (BioGRID) [PMID 26673895]; YWHAB (BioGRID) [PMID 35271311]; YWHAE (BioGRID) [PMID 35271311]; YWHAZ (BioGRID) [PMID 35271311].
ARPC3 interacts with ZBTB18 (IntAct) [PMID 35800763]; ZNF576 (IntAct/BioGRID) [PMID 32296183]; ZRANB1 (BioGRID) [PMID 35944360].
ARPC3 is in a complex with ACTR2 (IntAct/CORUM) [PMID 9359840, 14681455, 26655834, 32661131]; ACTR3 (IntAct/CORUM) [PMID 9359840, 14681455, 26655834, 32661131]; ACTR3B (IntAct) [PMID 14681455, 26655834, 32661131]; ARPC1A (IntAct) [PMID 14681455, 26655834, 32661131]; ARPC1B (IntAct/CORUM) [PMID 9359840, 14681455, 26655834, 32661131]; ARPC2 (IntAct/CORUM) [PMID 9359840, 14681455, 26655834, 32661131]; ARPC4 (IntAct/CORUM) [PMID 9359840, 14681455, 26655834, 32661131]; ARPC5 (IntAct/CORUM) [PMID 9359840, 14681455, 26655834, 32661131]; ARPC5L (IntAct) [PMID 14681455, 26655834, 32661131].